# N-acetyllactosamine synthase activity

Organism: Mus musculus
Source: Gene Ontology annotations
Aspect: molecular function
Evidence codes: IEA electronic annotation; IMP mutant phenotype; ISO sequence orthology; ISS sequence or structural similarity

Catalysis of the reaction: UDP-galactose + N-acetyl-D-glucosamine = UDP + N-acetyllactosamine.

Genes annotated directly (1):
- B4galt5 (UDP-Gal:betaGlcNAc beta 1,4-galactosyltransferase, polypeptide 5): enables, IMP PMID:20417617

Genes annotated directly: enables, IEA; ISS; ISO (4):
- B4galt1 (UDP-Gal:betaGlcNAc beta 1,4- galactosyltransferase, polypeptide 1)
- B4galt2 (UDP-Gal:betaGlcNAc beta 1,4- galactosyltransferase, polypeptide 2)
- B4galt3 (UDP-Gal:betaGlcNAc beta 1,4-galactosyltransferase, polypeptide 3)
- B4galt4 (UDP-Gal:betaGlcNAc beta 1,4-galactosyltransferase, polypeptide 4)

Identifier: GO:0003945
Synonyms: UDP-galactose:N-acetyl-D-glucosamine 4-beta-D-galactosyltransferase activity
Parent terms: is a UDP-galactosyltransferase activity
